Organism: Homo sapiens
Source: ChEA3 tissue library, lung
Content: genes co-expressed with the factor in samples of this tissue

Co-expressed genes (300):
SEPHS1P1, PSMC2, RP13-150K15.1, PSMA1, CALM2P1, SLC25A6P3, WBP2P1, CCDC87, UMPS, PEX12, PSMB1, S100A11P2, SPDYE20P, IDH3B, RAE1, VPS25, SSBP1, PSMA5, OR4F3, PET117, RPP40, YAE1, RP11-178C3.1, TIMM8A, YBX1P6,
CTD-2528L19.4, MRPS26, PSMD14, RPL5P35, ACTR5, RPL6P30, PSMD13, RPL7P49, GMNN, POLR1F, PSMB5, TCEAL1, RPL39P40, RP1-168P16.3, MTCH2, ORC5, NGDN, SPDYE12, SLIRP, CYP4F33P, EIF6, PSMA3, SNW1, PSMC4, EEF1GP7,
MRPS9, PSMA2, COPS8, TOMM5, EEF1E1, PDCD5, MRPL27, TTC1, MRPL19, GRPEL1, SURF2, TIPIN, MRPL11, CYCS, SDHAF3, SAAL1, PSMA7, EXOSC9, TH, METTL5, KRT10-AS1, ANAPC13, HSF2BP, TXNDC9, RPL26L1,
MRPL1, RAD51L3-RFFL, PSMB3, JKAMP, NDUFAB1, POLR3F, MRPL13, STYXL1, ANAPC10, COXFA4, POC5, MKKS, SNRNP25, CNFN, PSMC3, TMEM218, MRPS7, PDZD11, ELP5, ABCE1, AL031664.1, DTD1, NDUFB3, MCEE, GEMIN7,
PSMC1, EXOSC5, NEDD8, SNRPC, NIFK, SDHAF1, HSPA14, ATP5MC1, MRPL51, C14orf119, RPA3, ZNF815P, TPM3P6, RPF2, EIF3M, LSM6, AGPAT5, PSMD10, TXNL1, SKIC8, AK3P3, MRPL39, POLR2G, DNAJC19, TBCB,
PSMA4, POP4, PTRH2, FDX2, RP11-477G18.2, MDP1, ERCC8, AIMP2, UQCC4, TAF9, UTP18, RPL34P27, PWP1, NME1, COMMD1, RFC4, DRG1, GTF2H2C_2, PRDX3, C11orf98, DDX56, PIGU, THYN1, UQCRQ, NDUFA13,
PTS, TRIM60P18, TMEM126A, NPM1P6, LRRC61, PCCB, COMMD8, STRA13, PSMD12, SUPT3H, PSMC1P1, PSPHP1, SLC25A12, VDAC3P1, NHP2, DPY30, GLRX2, BUD31, CUL1, SEPTIN7, ATP5PB, MTERF3, MRPL55, MRPL22, TAF11,
PSPH, MICOS13, AC010091.1, EEF1AKMT1, MRPL16, PEX3, TRIAP1, STAG3L4, PHB1, RP1-7G5.5, UQCRFS1, MRPL40, VRK1, COMMD9, RBMX2, MRPS18C, COX6B1, MRPS31, PSMB6, SNRPD2, ZSCAN16, RP11-500M8.7, FARSB, BDH2P1, COA3,
TLCD4-RWDD3, CWC27, CLP1, CENPS-CORT, APOO, MRPS22, NDUFAF2, MRPL35, FKBPL, SLC25A14, NDUFA1, BOLA3, PPIA, NAA20, MRPL21, CDK5, NOSIP, UQCR11, NUBP1, PRMT3, VTA1, NDUFB9, XRCC4, RP11-864G5.1, PDCD6,
ECI2, MRPL15, TAS2R15P, MRPL58, TOP3BP1, AATF, LIN7B, CNOT7, MRPS24, PINX1, XAGE1A, MRM3, PUM3, CD320, NDUFB10, MAIP1, MRPL2, PJVK, AC091654.7, HAUS1, MDH1, RAN, ZNF239, MORF4L2, TAF7,
MRPS12, RAD54B, MED10, TP53RK, GGH, PDHA1, SLC25A5, NDUFS3, ALG5, JOSD2, NDUFB7, ACTR8, TCEAL8, PSMD11, EXOSC8, FAM86C1P, DNAJC2, MNAT1, WDSUB1, TSN, TMA16, NDUFB6, EMC6, RP11-638I8.1, ZNRD2,
ALG8, ROMO1, PPIAP21, IGSF5, DUSP12, PCNA, TIMM9, ARL4A, NUDCD1, SLC35F2, ZNF92, LAGE3, MOSPD1, NDUFA8, CHAC2, BZW2, RPE, AC068533.7, BFSP1, MRPL28, RPL24P7, FAM174C, YIF1A, TMEM177, MRPS28

Transcription factor: ZNF287 (zinc finger protein 287)
